Organism: Rattus norvegicus
Source: Rat Genome Database Pathway Ontology annotations
Evidence codes: ISO sequence orthology

Genes annotated directly: ISO from SMPDB (27):
Ephx2, Akr1c3, Ggt1, Ptgs1, Cyp4f6, Alox15, Cyp2j4, Ptges, Gpx1, Alox15b, Pla2g4b, Ltc4s, Cyp4f18, Lta4h, Tbxas1, Cyp2c79, Prxl2b, Alox5, Alox12b, Alox12, Ptgds, Cyp2e1, Ptgs2, Cyp2u1, Cbr1,
Cyp2b3, Ptgis

Pathway: lornoxicam pharmacodynamics pathway
The pathway of lornoxicam-target interaction and of the biochemical or physiological responses to drug. The drug is used to relieve various types of pain. Genetic variations can cause differences in the response of the organism to the drug.
Identifier: PW:0002350
Parent terms: is a lornoxicam drug pathway
